Gene list: PE(22:0/24:0)
Species: Homo sapiens
Database: Harmonizome dataset HMDB Metabolites of Enzymes
Link: http://www.hmdb.ca/metabolites/HMDB09508
Set type: metabolite
Association: protein-metabolite associations by manual literature curation
Measurement: association by literature curation

Genes (42):
- ABHD4 (abhydrolase domain containing 4, N-acyl phospholipase B)
- ATP10A (ATPase phospholipid transporting 10A (putative))
- ATP10B (ATPase phospholipid transporting 10B (putative))
- ATP10D (ATPase phospholipid transporting 10D (putative))
- ATP11A (ATPase phospholipid transporting 11A)
- ATP11B (ATPase phospholipid transporting 11B (putative))
- ATP11C (ATPase phospholipid transporting 11C (ATP11C blood group))
- ATP8A1 (ATPase phospholipid transporting 8A1)
- ATP8A2 (ATPase phospholipid transporting 8A2)
- ATP8B1 (ATPase phospholipid transporting 8B1)
- ATP8B2 (ATPase phospholipid transporting 8B2)
- ATP8B3 (ATPase phospholipid transporting 8B3)
- ATP8B4 (ATPase phospholipid transporting 8B4 (putative))
- ATP9A (ATPase phospholipid transporting 9A)
- CEPT1 (choline/ethanolamine phosphotransferase 1)
- NAPEPLD (N-acyl phosphatidylethanolamine phospholipase D)
- PEBP1 (phosphatidylethanolamine binding protein 1)
- PEBP4 (phosphatidylethanolamine binding protein 4)
- PEMT (phosphatidylethanolamine N-methyltransferase)
- PISD (phosphatidylserine decarboxylase)
- PLA2G10 (phospholipase A2 group X)
- PLA2G12B (phospholipase A2 group XIIB)
- PLA2G1B (phospholipase A2 group IB)
- PLA2G2D (phospholipase A2 group IID)
- PLA2G2E (phospholipase A2 group IIE)
- PLA2G2F (phospholipase A2 group IIF)
- PLA2G3 (phospholipase A2 group III)
- PLA2G4A (phospholipase A2 group IVA)
- PLA2G4B (phospholipase A2 group IVB)
- PLA2G5 (phospholipase A2 group V)
- PLA2G6 (phospholipase A2 group VI)
- PLD1 (phospholipase D1)
- PLD2 (phospholipase D2)
- PLD3 (phospholipase D family member 3)
- PLD4 (phospholipase D family member 4)
- PLSCR1 (phospholipid scramblase 1)
- PLSCR2 (phospholipid scramblase 2)
- PLSCR3 (phospholipid scramblase 3)
- PLSCR4 (phospholipid scramblase 4)
- PLSCR5 (phospholipid scramblase family member 5)
- PLTP (phospholipid transfer protein)
- SELENOI (selenoprotein I)
